Organism: Schizosaccharomyces pombe
Source: PomBase single-locus phenotype annotations

Genes whose perturbation gives this phenotype (1):
- swi6 (heterochromatin (HP1) family chromodomain protein Swi6): swi6-115 (amino_acid_mutation, Not assayed or wild type, gel electrophoresis) PMID:1620099

Phenotype: increased meiotic DNA double-strand break formation at silent mating-type cassette
A cellular process phenotype in which generation of double-strand breaks at defined hotspots throughout the genome during meiosis I is increased at the silent mating-type cassettes.
Identifier: FYPO:0003792
Synonyms: increased meiotic DNA double-strand break formation at mating-type region heterochromatin
Parent terms: is a abnormal meiotic recombination at silent mating-type cassette
